# ectoderm formation

Organism: Danio rerio
Source: Gene Ontology annotations
Aspect: biological process
Evidence codes: ISS sequence or structural similarity

The formation of ectoderm during gastrulation.

Genes annotated directly (1):
- lhx1a (LIM homeobox 1a): involved in, ISS

Identifier: GO:0001705
Parent terms: is a formation of primary germ layer; part of ectoderm development
